# Recurrent Metabolic Crises with Variable Encephalomyopathic Features and Neurologic Regression

Organism: Rattus norvegicus
Source: Rat Genome Database disease ontology annotations
Evidence codes: ISO sequence orthology

Recurrent metabolic crises with variable encephalomyopathic features and neurologic regression (MECREN) is an autosomal recessive metabolic disorder with a highly variable phenotype. Most affected individuals present in the first years of life with episodic lactic acidosis associated with illness or stress, resulting in transient or permanent neurologic dysfunction. Some patients may recover, whereas others show subsequent variable developmental regression of motor and cognitive skills. Other features may include dystonia, hypotonia with inability to sit or walk, seizures, and abnormal signals in the basal ganglia. There is significant phenotypic heterogeneity, even among patients with the same mutation. MECREN is caused by homozygous mutation in the SLC25A42 gene on chromosome 19p13. (OMIM)

Genes annotated directly (2):
- Kcnh5 (potassium voltage-gated channel subfamily H member 5): ISO from ClinVar PMID:25741868
- Slc25a42 (solute carrier family 25, member 42): ISO from OMIM; ISO from ClinVar PMID:25741868

Identifier: DOID:9007390
Synonyms: MECREN; SLC25A42-RELATED CONDITION
Parent terms: is a metabolic acidosis; is a neurodegenerative disease; is a Metabolic Brain Diseases, Inborn
